Organism: Homo sapiens
Source: Enrichr library Rummagene signatures
Set type: gene sets mined from supplementary tables of open-access papers
Resource: https://rummagene.com/

Labelled down (150):
SH3RF2, TH, ACO2, AKR1A1, TRDN, ADHFE1, HAX1, CLGN, DIRAS2, ACAD8, ACADSB, SAMM50, ERMP1, SGCB, DTD1, GCDH, CKMT2, ECHDC3, ENO2, STT3B, HHATL, CRYZ, SIRT5, NUDT4, SPP1,
ACOT13, NNT, IMPA1, CAND2, SLC25A12, ATG9A, MYOM2, GUCY1B1, CPT1B, LDHB, DDTL, ECHDC1, ANXA11, SDHD, LRRC10, ALDH6A1, COQ7, GSR, NUDT6, PDP1, TLN2, GLUD1, DDX6, COMMD9, DDT,
SBK2, ATP2A2, PTGR3, NDRG4, SDHB, ACACB, CPT1C, DTNA, NIT2, HNRNPR, HYI, ALDH1A1, NLRX1, PLEKHA6, SMTN, ACAD10, MCU, OXSR1, ALDH9A1, COQ9, CS, IMMT, COQ4, SCRN3, CACNA2D1,
FIS1, UQCC1, ECI1, PPP1R1A, LARS2, PRKACA, SLC2A4, SLC25A4, FAHD2B, GNAS, ADSS1, SLC20A2, MIPEP, NDRG2, HIBADH, CMBL, ATP1A1, SDHC, KCNJ2, RYR2, MTCH2, MTM1, ALDH1L1, RCC1, ATP5MG,
MAPK9, CAPN1, GLUD2, GPC1, LACTB, SOD2, LRRC20, PRKAR2A, MYBPC3, FH, ART3, CUL5, PHB2, GSTZ1, NUDT11, SLC25A42, POPDC2, DHTKD1, CHID1, PCBD1, TMEM126B, PAICS, GALM, PPM1A, ANGEL2,
H2AZ1, MMUT, OGT, CUL3, CACNA1C, COQ5, ENTPD2, ETFA, GPD1, HDHD3, THNSL2, CA14, S100B, MLIP, PDE1C, ASRGL1, MFF, MTARC2, FAHD2A, MYLK3, NUDT10, FMR1, PRKAR1A, FN3KRP, ATP5MGL

Set: PMC8119182-jciinsight-6-137593-s075.xlsx-Guinea Pig Down Progressively-Column12
Study: PMC8119182
